# negative regulation of transcription by RNA polymerase II

Organism: Candidozyma auris
Source: Gene Ontology annotations
Aspect: biological process
Evidence codes: IEA electronic annotation

Any process that stops, prevents, or reduces the frequency, rate or extent of transcription mediated by RNA polymerase II.

Genes annotated directly: acts upstream of or within, IEA (15):
- B9J08_000645
- B9J08_001077
- B9J08_001094
- B9J08_002059
- B9J08_003453
- B9J08_003735
- B9J08_003822
- B9J08_004116
- B9J08_004624
- B9J08_004661
- B9J08_005406
- B9J08_005567
- CYR1 (adenylate cyclase)
- GPA2 (guanine nucleotide-binding protein subunit alpha)
- TPK2 (cAMP-dependent protein kinase catalytic subunit)

Identifier: GO:0000122
Synonyms: down regulation of transcription from RNA polymerase II promoter; down-regulation of transcription from RNA polymerase II promoter; downregulation of transcription from RNA polymerase II promoter; inhibition of transcription from RNA polymerase II promoter; negative regulation of transcription from Pol II promoter; negative regulation of transcription from RNA polymerase II promoter
Parent terms: is a regulation of transcription by RNA polymerase II; is a negative regulation of DNA-templated transcription
Regulates: negatively regulates transcription by RNA polymerase II
